Organism: Homo sapiens
Source: Harmonizome dataset HPO Gene-Disease Associations
Set type: phenotype
Association: gene-phenotype associations by mapping disease genes to disease phenotypes
Measurement: association by data aggregation

Genes (20):
NRAS, TP53, PTPN12, BAX, CTNNB1, APC, RAD54B, MLH3, DCC, AKT1, FGFR3, FLCN, PTPRJ, FH, PIK3CA, MCC, EP300, BUB1B, AXIN2, PDGFRL

Gene list: uterine leiomyosarcoma
The presence of a leiomyosarcoma of the uterus. (Human Phenotype Ontology, HP_0002891)
Link: http://compbio.charite.de/hpoweb/showterm?id=HP:0002891
